Organism: Homo sapiens
Source: Harmonizome dataset HPO Gene-Disease Associations
Set type: phenotype
Association: gene-phenotype associations by mapping disease genes to disease phenotypes
Measurement: association by data aggregation

Genes (12):
CCBE1 B3GLCT CREBBP NHS IKBKG CHSY1 FGF10 VPS13B COL11A1 FGFR2 WNT10A FGFR3

Gene set: abnormality of incisor morphology
An abnormality of morphology of the incisor tooth. (Human Phenotype Ontology, HP_0011063)
Link: http://compbio.charite.de/hpoweb/showterm?id=HP:0011063
